negative regulation of astrocyte differentiation
Mus musculus, Gene Ontology annotations

Any process that stops, prevents, or reduces the frequency, rate or extent of astrocyte differentiation.

Identifier: GO:0048712
Synonyms: down regulation of astrocyte differentiation; down-regulation of astrocyte differentiation; downregulation of astrocyte differentiation
Parent terms: is a negative regulation of glial cell differentiation; is a regulation of astrocyte differentiation
Regulates: negatively regulates astrocyte differentiation
Child terms with annotated genes: negative regulation of astrocyte activation (3)
Aspect: biological process
Evidence codes: IDA direct assay; IEA electronic annotation; IGI genetic interaction; IMP mutant phenotype; ISO sequence orthology

Genes annotated directly (12):
- Dab1 (disabled 1): acts upstream of or within, IMP (negatively regulates astrocyte differentiation) PMID:18848628
- F2 (coagulation factor II): involved in, IEA; ISO
- Fgfr3 (fibroblast growth factor receptor 3): acts upstream of or within, IMP (negatively regulates astrocyte differentiation) PMID:12574417
- Gpr37l1 (G protein-coupled receptor 37-like 1): acts upstream of or within, IMP (negatively regulates astrocyte differentiation) PMID:24062445
- Hes5 (hes family bHLH transcription factor 5): involved in, IDA PMID:12666205
- Hmga2 (high mobility group AT-hook 2): acts upstream of or within, IDA (negatively regulates astrocyte differentiation) PMID:18640244
- Id4 (inhibitor of DNA binding 4): acts upstream of or within, IGI with Bmp2 (negatively regulates astrocyte differentiation) PMID:15882580
- Mycn (Mycn proto-oncogene, bHLH transcription factor): acts upstream of or within, IDA (negatively regulates astrocyte differentiation) PMID:18640244
- Nf1 (neurofibromin 1): acts upstream of or within, IMP (negatively regulates astrocyte differentiation) PMID:10442636; IMP (negatively regulates astrocyte differentiation) PMID:11297510; IMP (negatively regulates astrocyte differentiation) PMID:9878702
- Nog (noggin): involved in, IMP PMID:18028109; ISO
- Nr2e1 (nuclear receptor subfamily 2, group E, member 1): acts upstream of or within, IMP (negatively regulates astrocyte differentiation) PMID:14702088
- Ntrk3 (neurotrophic tyrosine kinase, receptor, type 3): involved in, ISO; IEA

Genes annotated directly: involved in, ISO (5):
Mbd1, Dll3, Mecp2, Atf5, Kdm4a

Further genes annotated to more specific terms (3):
Ldlr, Nr1d1, Trem2
